Organism: Canis lupus familiaris
Source: Gene Ontology annotations
Aspect: biological process
Evidence codes: IEA electronic annotation

Genes annotated directly (1):
- SRGN (serglycin): involved in, IEA

GO term: T cell secretory granule organization
A process that is carried out at the cellular level which results in the assembly, arrangement of constituent parts, or disassembly of a secretory granule in a T cell. A secretory granule is a small subcellular vesicle, surrounded by a membrane, that is formed from the Golgi apparatus and contains a highly concentrated protein destined for secretion.
Identifier: GO:0033371
Synonyms: T cell secretory granule organisation; T lymphocyte secretory granule organization; T-cell secretory granule organization; T-lymphocyte secretory granule organization
Parent terms: is a secretory granule organization
Child terms with annotated genes: protein localization to T cell secretory granule (1)
